Set: Human papillomavirus 120 regulatory protein E2 (gene: E2)
Species: Homo sapiens
Database: Enrichr library Virus-Host PPI P-HIPSTer 2020
Set type: human proteins that interact, or are predicted to interact, with a virus or viral protein
Resource: http://phipster.org/

Genes (54):
- CD8A (CD8 subunit alpha)
- BRCA1 (BRCA1 DNA repair associated)
- SRC (SRC proto-oncogene, non-receptor tyrosine kinase)
- EVL (Enah/Vasp-like)
- UBD (ubiquitin like modifier D)
- ARHGEF4 (Rho guanine nucleotide exchange factor 4)
- ITGA4 (integrin subunit alpha 4)
- SUMO2 (small ubiquitin like modifier 2)
- STAT1 (signal transducer and activator of transcription 1)
- FN1 (fibronectin 1)
- YWHAB (tyrosine 3-monooxygenase/tryptophan 5-monooxygenase activation protein beta)
- ELAVL1 (ELAV like RNA binding protein 1)
- YWHAG (tyrosine 3-monooxygenase/tryptophan 5-monooxygenase activation protein gamma)
- DIAPH1 (diaphanous related formin 1)
- HSP90AA1 (heat shock protein 90 alpha family class A member 1)
- TTN (titin)
- MSN (moesin)
- HNRNPA2B1 (heterogeneous nuclear ribonucleoprotein A2/B1)
- PFAS (phosphoribosylformylglycinamidine synthase)
- EGFR (epidermal growth factor receptor)
- TARS1 (threonyl-tRNA synthetase 1)
- FASLG (Fas ligand)
- YWHAE (tyrosine 3-monooxygenase/tryptophan 5-monooxygenase activation protein epsilon)
- SRPK2 (SRSF protein kinase 2)
- APP (amyloid beta precursor protein)
- BAG3 (BAG cochaperone 3)
- SFN (stratifin)
- GSK3B (glycogen synthase kinase 3 beta)
- SRSF3 (serine and arginine rich splicing factor 3)
- VARS1 (valyl-tRNA synthetase 1)
- HNRNPA3 (heterogeneous nuclear ribonucleoprotein A3)
- VCAM1 (vascular cell adhesion molecule 1)
- ENAH (ENAH actin regulator)
- ESR1 (estrogen receptor 1)
- DYNLL1 (dynein light chain LC8-type 1)
- HNRNPR (heterogeneous nuclear ribonucleoprotein R)
- STAT3 (signal transducer and activator of transcription 3)
- HNRNPA0 (heterogeneous nuclear ribonucleoprotein A0)
- LRRK2 (leucine rich repeat kinase 2)
- CTNNB1 (catenin beta 1)
- RPS20 (ribosomal protein S20)
- GRB2 (growth factor receptor bound protein 2)
- ATM (ATM serine/threonine kinase)
- EP300 (EP300 lysine acetyltransferase)
- YWHAZ (tyrosine 3-monooxygenase/tryptophan 5-monooxygenase activation protein zeta)
- RPL23 (ribosomal protein L23)
- B2M (beta-2-microglobulin)
- YWHAQ (tyrosine 3-monooxygenase/tryptophan 5-monooxygenase activation protein theta)
- NUCLEOLIN (nucleolin multifunctional protein)
- YWHAH (tyrosine 3-monooxygenase/tryptophan 5-monooxygenase activation protein eta)
- CDK2 (cyclin dependent kinase 2)
- NPM1 (nucleophosmin 1)
- CSNK2A1 (casein kinase 2 alpha 1)
- EZR (ezrin)
